GOMF_INTRAMOLECULAR_OXIDOREDUCTASE_ACTIVITY_TRANSPOSING_C_C_BONDS
Homo sapiens, MSigDB 2026.2.Hs, GO molecular function

intramolecular oxidoreductase activity, transposing C=C bonds

Exact source: GO:0016863

Members (16):
DCT DDT EBP EBPL ECH1 ECHS1 ECI1 ECI2 EHHADH GSTA1 GSTA3 HSD3B1 HSD3B2 IDI1 IDI2 MIF
